nicotinamide-nucleotide adenylyltransferase activity
Mus musculus, Gene Ontology annotations

Catalysis of the reaction: beta-nicotinamide D-ribonucleotide + ATP + H+ = diphosphate + NAD+.

Identifier: GO:0000309
Synonyms: ATP:nicotinamide-nucleotide adenylyltransferase activity
Parent terms: is a adenylyltransferase activity
Aspect: molecular function
Evidence codes: IBA biological aspect of ancestor; IDA direct assay; IEA electronic annotation; IMP mutant phenotype; ISO sequence orthology; ISS sequence or structural similarity

Genes annotated directly (3):
- Nmnat1 (nicotinamide nucleotide adenylyltransferase 1): enables, IDA (part of NAD+ biosynthetic process via the salvage pathway) PMID:15381699; IDA PMID:16914673; IDA PMID:19403820; IEA; 3 more
- Nmnat2 (nicotinamide nucleotide adenylyltransferase 2): enables, IMP (part of NAD+ biosynthetic process via the salvage pathway; occurs in cytosol) PMID:38282024; IEA; ISS; IBA; 1 more
- Nmnat3 (nicotinamide nucleotide adenylyltransferase 3): enables, IDA PMID:16914673; IDA PMID:25223558; IMP (part of NAD+ biosynthetic process via the salvage pathway; occurs in mitochondrial matrix) PMID:31553812; IEA; 3 more
